Mononuclear phagocyte, Sputum
Homo sapiens, CellMarker 2.0

Cell Ontology: CL:0000113
Papers: Single-Cell Transcriptional Archetypes of Airway Inflammation in Cystic Fibrosis. American journal of respiratory and critical care medicine 2020 (PMID 32603604)
Tissue: Sputum
Condition: normal

Marker genes (11):
- HLA-DRB1 (major histocompatibility complex, class II, DR beta 1): experiment (PMID 32603604)
- CD74 (CD74 molecule): experiment (PMID 32603604)
- CTSZ (cathepsin Z): experiment (PMID 32603604)
- CTSB (cathepsin B): experiment (PMID 32603604)
- LYZ (lysozyme): experiment (PMID 32603604)
- LGALS1 (galectin 1): experiment (PMID 32603604)
- HLA-DRA (major histocompatibility complex, class II, DR alpha): experiment (PMID 32603604)
- CTSL (cathepsin L): experiment (PMID 32603604)
- CTSH (cathepsin H): experiment (PMID 32603604)
- FTL (ferritin light chain): experiment (PMID 32603604)
- CTSS (cathepsin S): experiment (PMID 32603604)
